Organism: Homo sapiens
Source: miEAA, miRBase Seed family mature

microRNAs (1):
hsa-miR-758-5p

microRNA set: AUGGUUG
